Organism: Homo sapiens
Source: Gene Ontology annotations
Aspect: biological process
Evidence codes: IDA direct assay; IEA electronic annotation; ISS sequence or structural similarity

Genes annotated directly (6):
- GNAQ (G protein subunit alpha q): involved in, IDA PMID:1718267; IDA PMID:37391393
- TAC1 (tachykinin precursor 1): involved in, IDA PMID:11279104; ISS; IEA
- TAC3 (tachykinin precursor 3): involved in, IDA PMID:37391393
- TACR1 (tachykinin receptor 1): involved in, IDA PMID:11279104; IDA PMID:1718267; ISS; IEA
- TACR2 (tachykinin receptor 2): involved in, ISS; IEA
- TACR3 (tachykinin receptor 3): involved in, IDA PMID:37391393; ISS; IEA

GO term: phospholipase C-activating tachykinin receptor signaling pathway
A phospholipase C-activating receptor G protein-coupled receptor signaling pathway initiated by tachykinin binding to its receptor on the surface of a target cell, and ending with the regulation of a downstream cellular process, e.g. transcription.
Identifier: GO:0007209
Parent terms: is a phospholipase C-activating G protein-coupled receptor signaling pathway; is a tachykinin receptor signaling pathway
